exon-exon junction complex disassembly
Danio rerio, Gene Ontology annotations

The disaggregation of an exon-exon junction complex into its constituent components.

Identifier: GO:1903259
Synonyms: EJC disassembly
Parent terms: is a protein-containing complex disassembly
Aspect: biological process
Evidence codes: IBA biological aspect of ancestor; IEA electronic annotation

Genes annotated directly (1):
- pym1 (PYM homolog 1, exon junction complex associated factor): involved in, IEA; IBA
